# absent efferent ductules of testis

Organism: Mus musculus
Source: Mouse Genome Informatics, Mammalian Phenotype annotations of single-gene genotypes

absence of the small seminal ducts that lead from the testis to the head of the epididymis

Genes whose perturbation gives this phenotype (3):
- Emx2 (empty spiracles homeobox 2): Emx2<tm1Sia>/Emx2<tm1Sia> PMID:9165114
- Pax2 (paired box 2): Pax2<tm1Pgr>/Pax2<tm1Pgr> PMID:8575306
- Pax8 (paired box 8): Pax8<tm1Pgr>/Pax8<tm1Pgr> PMID:17210747

Identifier: MP:0004729
Synonyms: absent ductuli efferentes testis; absent efferent duct; absent vas efferens
Parent terms: is a abnormal efferent ductules of testis morphology
